# amacrine cell differentiation

Organism: Rattus norvegicus
Source: Gene Ontology annotations
Aspect: biological process
Evidence codes: IEA electronic annotation; ISO sequence orthology; ISS sequence or structural similarity

The process in which a relatively unspecialized cell acquires specialized features of an amacrine cell, an interneuron generated in the inner nuclear layer (INL) of the vertebrate retina. Amacrine cells integrate, modulate, and interpose a temporal domain in the visual message presented to the retinal ganglion cells, with which they synapse in the inner plexiform layer. Amacrine cells lack large axons.

Genes annotated directly (6):
- Neurod1 (neuronal differentiation 1): involved in, ISS; ISO
- Ikzf1 (IKAROS family zinc finger 1): acts upstream of or within, ISO
- Ptf1a (pancreas associated transcription factor 1a): involved in, ISS; IEA; ISO
- Rorb (RAR-related orphan receptor B): involved in, ISS; ISO
- Foxn4 (forkhead box N4): involved in, IEA; ISO
- Neurod4 (neuronal differentiation 4): involved in, IEA; ISO

Identifier: GO:0035881
Synonyms: amacrine neuron differentiation
Parent terms: is a central nervous system neuron differentiation; part of neural retina development
